Organism: Homo sapiens
Source: Harmonizome dataset GeneRIF Biological Term Annotations
Set type: biological term
Association: gene-biological term associations from literature-supported statements describing functions of genes
Measurement: association by literature curation

Genes (13):
- ALB (albumin)
- ANKK1 (ankyrin repeat and kinase domain containing 1)
- CYBB (cytochrome b-245 beta chain)
- DRD2 (dopamine receptor D2)
- F8 (coagulation factor VIII)
- FOS (Fos proto-oncogene, AP-1 transcription factor subunit)
- GHRL (ghrelin and obestatin prepropeptide)
- HSP90AB1 (heat shock protein 90 alpha family class B member 1)
- LEP (leptin)
- PMCH (pro-melanin concentrating hormone)
- SI (sucrase-isomaltase)
- TAS1R3 (taste 1 receptor member 3)
- TNF (tumor necrosis factor)

Set: sucrose
Sucrose is a disaccharide formed by glucose and fructose units joined by an acetal oxygen bridge from hemiacetal of glucose to the hemiketal of the fructose. (Chemical Entities of Biological Interest Ontology, CHEBI_17992)
